microRNA set: Sema4f
Species: Mus musculus
Database: miEAA, miRTarBase mature

microRNAs (8):
mmu-let-7b-5p, mmu-miR-136-5p, mmu-miR-181a-5p, mmu-miR-362-5p, mmu-miR-377-3p, mmu-miR-466h-3p, mmu-miR-541-5p, mmu-miR-742-3p
